Organism: Homo sapiens
Source: Harmonizome dataset PFOCR Pathway Figure Associations 2024
Set type: pathway
Association: protein-pathway associations extracted from figures in published literature
Measurement: association by literature curation

Genes (7):
BAD, BCL2, CCND1, PREX2, PTEN, SHARPIN, SHC1

Gene set: PMC10296674__F3
Canonical pathways derived using the IPA tool (Pathway Figure Optical Character Recognition, )
Study: PMC10296674
Link: https://pfocr.wikipathways.org/figures/PMC10296674__F3.html
